Splat_420, allen brain
Homo sapiens, Human Reference Atlas ASCT+B tables

Located in: gray matter of forebrain
Organ: allen brain
References: Siletti, Kimberly et al. 2022. "Transcriptomic diversity of cell types across the adult human brain." bioRxiv. https://doi.org/10.1101/2022.10.12.511898; https://doi.org/10.1101/2022.10.12.511898

Gene markers (3):
ZIC1 CTC-552D5.1 OTP
